Mis6-Sim4 complex
Canis lupus familiaris, Gene Ontology annotations

A protein complex that forms part of the inner kinetochore, which is involved in the loading of the centromeric histone h3 variant CENP-A onto centromeres and in centromere specific heterochromatin formation. The complex contains about 12 proteins, of which two are known as Mis6 and Sim4 in S. pombe and CENP-I and CENP-H in human.

Identifier: GO:0031511
Synonyms: Mis6-Mal2-Sim4 centromere complex; Sim4 complex
Parent terms: is a protein-containing complex; part of inner kinetochore
Aspect: cellular component
Evidence codes: IBA biological aspect of ancestor; IEA electronic annotation

Genes annotated directly (1):
- CENPO (centromere protein O): part of, IBA; IEA
